Organism: Homo sapiens
Source: Rat Genome Database disease ontology annotations
Evidence codes: EXP inferred from experiment; IAGP association of genotype and phenotype

Genes annotated directly (21):
- TCF4 (transcription factor 4): IAGP from ClinVar PMID:24126932
- DYNC1H1 (dynein cytoplasmic 1 heavy chain 1): IAGP from ClinVar PMID:25741868
- WARS2 (tryptophanyl tRNA synthetase 2, mitochondrial): IAGP from ClinVar PMID:25741868
- GRIA3 (glutamate ionotropic receptor AMPA type subunit 3): IAGP from ClinVar PMID:20716669
- SPRED1 (sprouty related EVH1 domain containing 1): IAGP from ClinVar PMID:19920235
- SCN2A (sodium voltage-gated channel alpha subunit 2): IAGP from ClinVar; IAGP from ClinVar PMID:27824329
- NSD2 (nuclear receptor binding SET domain protein 2): IAGP from ClinVar PMID:25741868
- SIN3A (SIN3 transcription regulator family member A): IAGP from ClinVar PMID:25741868
- STXBP1 (syntaxin binding protein 1): IAGP from ClinVar; IAGP from ClinVar PMID:23708187
- FLVCR1 (FLVCR choline and heme transporter 1): IAGP from ClinVar PMID:21070897; IAGP from ClinVar PMID:28492532
- DLL1 (delta like canonical Notch ligand 1): IAGP from ClinVar PMID:25741868
- SNAP25 (synaptosome associated protein 25): EXP from CTD PMID:17023870
- FRMD5 (FERM domain containing 5): IAGP from ClinVar PMID:25741868
- RELN (reelin): IAGP from ClinVar PMID:28492532
- SPAST (spastin): IAGP from ClinVar PMID:11039577; IAGP from ClinVar PMID:32989326
- DRD4 (dopamine receptor D4): IAGP PMID:9280153
- SPTBN1 (spectrin beta, non-erythrocytic 1): IAGP from ClinVar PMID:25741868
- DENND5B (DENN domain containing 5B): IAGP from ClinVar PMID:25741868
- FOXP1 (forkhead box P1): IAGP from ClinVar; IAGP from ClinVar PMID:25741868; IAGP from ClinVar PMID:28492532
- NSD1 (nuclear receptor binding SET domain protein 1): IAGP from ClinVar PMID:15452385
- KCNB1 (potassium voltage-gated channel subfamily B member 1): IAGP from ClinVar PMID:25741868

Genes annotated directly: IAGP from ClinVar (6):
CAMK2A, DYRK1A, EFTUD2, KMT2A, MAST1, SHANK1

Disease: Tics
Habitual, repeated, rapid contraction of certain muscles, resulting in stereotyped individualized actions that can be voluntarily suppressed for only brief periods. They often involve the face, vocal cords, neck, and less often the extremities. Examples include repetitive throat clearing, vocalizations, sniffing, pursing the lips, and excessive blinking. Tics tend to be aggravated by emotional stress. When frequent they may interfere with speech and INTERPERSONAL RELATIONS. Conditions which feature frequent and prominent tics as a primary manifestation of disease are referred to as TIC DISORDERS. (From Adams et al., Principles of Neurology, 6th ed, pp109-10)
Identifier: DOID:9007892
Synonyms: Gestural Tic; Gestural Tics; Habit Chorea; Habit Choreas; Habit Spasm; Habit Spasms
Parent terms: is a Dyskinesias
